Organism: Arabidopsis thaliana
Source: Gene Ontology annotations
Aspect: molecular function
Evidence codes: IBA biological aspect of ancestor; IDA direct assay; IEA electronic annotation; IGI genetic interaction; IMP mutant phenotype

Genes annotated directly (5):
- HAG2: enables, IDA PMID:17877703; IBA
- AT1G18335 (Acyl-CoA N-acyltransferases (NAT) superfamily protein): enables, IEA; IBA
- AT3G24870 (Helicase/SANT-associated, DNA binding protein): enables, IMP PMID:25849764
- GAS41 (YEATS family protein): enables, IGI with TAF14 PMID:25849764
- HAG1: enables, IEA

Further genes annotated to more specific terms (1):
HAM1

GO term: histone H4 acetyltransferase activity
Catalysis of the reaction: acetyl-CoA + histone H4 = CoA + acetyl-histone H4.
Identifier: GO:0010485
Synonyms: H4 histone acetylase activity; H4 histone acetyltransferase activity
Parent terms: is a histone acetyltransferase activity
Child terms with annotated genes: histone H4K5 acetyltransferase activity (1)
